# PMC7265345-41598 2020 65638 MOESM5 ESM.xlsx-2 E2F1-Gene E2F1

Organism: Homo sapiens
Source: Enrichr library Rummagene transcription factors
Set type: gene sets mined from supplementary tables of open-access papers
Resource: https://rummagene.com/

Genes (1113):
AAAS AATF ABI1 ACADSB ACAP3 ACAT2 ACD ACSL4 ACTR5 ADNP ADRM1 AFTPH AIF1 AKAP10 AKTIP ALG6 ALG9 AMACR AMH AMIGO3 ANAPC2 ANKLE1 ANKRD13B ANP32B ANXA4
ANXA7 ARHGAP11A ARHGAP33 ARL1 ARL6IP5 ARL6IP6 ARL8B ASAH1 ASB8 ASF1B ASPM ASXL1 ATAD2 ATAD3A ATAD3B ATAD3C ATAD5 ATF7IP2 ATP2C1 ATP6AP2 ATP6V1A ATP6V1B2 ATP6V1C1 ATP6V1D ATP6V1E1
ATP6V1H ATP8B4 ATRIP ATXN2L ATXN7L2 AUH AURKA AURKB AXIN1 B3GNT2 B4GALT2 BARD1 BAZ1A BBS12 BCOR BEND3 BHLHE41 BIN2 BIRC5 BLMH BLOC1S2 BLTP3B BOP1 BRCA1 BRCA2
BRD3 BRIP1 BRME1 BRPF1 BTBD1 BUB1 BUB1B BUB3 BUD13 BYSL C1D C1QTNF2 CAB39 CAB39L CABLES2 CARHSP1 CASK CASP2 CBX1 CBX2 CBX7 CCDC137 CCDC138 CCDC14 CCDC142
CCDC15 CCDC150 CCDC18 CCDC28A CCDC69 CCDC91 CCHCR1 CCL20 CCNA2 CCNB1 CCNB2 CCNDBP1 CCNE1 CCNE2 CCNF CCNJL CCPG1 CD177 CD302 CD47 CD59 CDADC1 CDC20 CDC25A CDC25B
CDC25C CDC42BPG CDC42SE2 CDC45 CDC6 CDC7 CDCA2 CDCA3 CDCA4 CDCA5 CDCA7 CDCA7L CDCA8 CDH24 CDK1 CDK2 CDK4 CDK5RAP2 CDKAL1 CDKN2A CDKN3 CDR2L CDT1 CENPA CENPB
CENPE CENPF CENPH CENPI CENPK CENPL CENPM CENPN CENPO CENPP CENPW CEP152 CEP55 CEP72 CEP78 CERT1 CHAF1A CHAF1B CHCHD7 CHD7 CHEK1 CHEK2 CHERP CHFR CHRNA5
CHST15 CHTF18 CHURC1 CIP2A CKAP2 CKAP2L CKS1B CKS2 CLEC9A CLIP4 CLSPN CLTC CMAS CMTM1 CNGB1 CNNM3 CNOT10 CNOT3 CNOT6 CNTFR CNTLN CNTROB COL9A1 COPS2 COQ10B
CPAP CPSF1 CPSF7 CPXM1 CREB3L4 CREBL2 CREG1 CRIM1 CRYZL1 CSE1L CSNK1E CSTF2 CTCF CTNNBL1 CXCL14 CXXC1 CYBRD1 CYP1B1 DAXX DAZAP1 DAZAP2 DBF4 DBN1 DCAF15 DCAF6
DCHS1 DCLRE1B DCPS DDX11 DDX11L8 DDX12P DDX49 DEK DENND10 DENND10P1 DENND3 DENND4A DEPDC1 DEPDC1B DGCR8 DHFR DHFR2 DHODH DHRS7 DHX30 DHX34 DHX8 DHX9 DIAPH3 DIPK2A
DKC1 DLEU7 DLGAP5 DNA2 DNAJB14 DNAJB5 DNAJC12 DNAJC9 DNMT1 DNMT3B DOLPP1 DONSON DOT1L DPF1 DPH2 DPM2 DPYSL4 DSCC1 DSN1 DTL DUS3L DUSP22 DUSP3 DVL2 DVL3
DYNC2I2 DYNC2LI1 E2F1 E2F2 E2F3 E2F7 E2F8 E4F1 EBF4 EBP ECT2 EDC3 EDC4 EEFSEC EFNA2 EFNB1 EFR3A EHMT1 EHMT2 EIF3B EIF4A2 EIF4EBP1 ELAVL1 ELL2 ELN
EMB EME1 EMILIN3 ENDOU ENTR1 EPHB2 EPS15 ERCC6L ERLEC1 ERMAP ESCO2 ESPL1 EWSR1 EXO1 EXOSC2 EXOSC9 EZH2 FAH FAM110A FAM171A2 FAM174A FAM89B FANCA FANCB FANCC
FANCD2 FANCE FANCG FANCI FANCM FASTKD4 FBL FBXL17 FBXL3 FBXL6 FBXO43 FBXO46 FBXO5 FEN1 FEZ2 FGD1 FGF1 FGFR1OP2 FHIP2A FIGNL1 FIZ1 FNDC3A FNDC8 FOXD3 FOXK2
FOXM1 FOXN4 FPGS FUS FYRD1 GANAB GAS2L3 GATAD2B GCC2 GDE1 GEMIN4 GEN1 GFER GFRA3 GGH GHITM GIMAP4 GIMAP5 GIMAP6 GIMAP7 GINS1 GINS2 GINS3 GINS4 GIPC2
GJC1 GLCCI1 GLE1 GLIS2 GLRX GLS GLUL GMEB2 GMPS GNG10 GNG4 GNL2 GOLM2 GPC2 GPR160 GPR161 GPSM1 GPSM2 GRB2 GRK6 GRSF1 GTF2IRD1 GTF3C5 GTPBP3 GTSE1
H1-10 H2AC4 H2AC8 H2AX H2AZ1 H2AZ2 H2BC5 H3C13 H3C14 H3C15 HADHB HASPIN HAUS5 HAUS6 HAUS7 HAUS8 HCFC1 HCN3 HDAC2 HELLS HEPH HERC4 HERPUD1 HHEX HIGD1A
HIRIP3 HJURP HMGB2 HMGB3 HMGN1 HMGN2 HMMR HNRNPA0 HNRNPA2B1 HNRNPA3 HNRNPAB HNRNPD HNRNPH1 HNRNPK HNRNPL HNRNPM HNRNPR HNRNPU HNRNPUL1 HROB HSD11B1 HSD11B2 HSF1 HTR7 HUNK
IDH2 IDH3A IDS IGSF9 IL18R1 IL1A ILF3 INAVA INCENP INSM1 INTS11 INTS15 INTS4 INTS5 INTS7 IPCEF1 IPO9 IQCC IQGAP3 IRAG2 IRAK3 IRF8 ISCU ITGAV ITM2B
ITPR1 ITPRIPL1 ITSN2 JAZF1 KCNAB3 KCNMA1 KCTD12 KCTD15 KCTD5 KDM1A KDM2B KDM4D KDM4E KDM4F KHDRBS1 KHSRP KIAA1958 KIF11 KIF14 KIF15 KIF18A KIF18B KIF20A KIF22 KIF23
KIF24 KIF2C KIF4A KIF4B KIFC1 KLHL2 KNTC1 KPNA2 KRI1 LACTB LAS1L LBX1 LEPR LEPROT LHX2 LHX5 LIG1 LIG3 LIMD1 LIN9 LIPC LMBRD1 LMNB1 LMNB2 LRFN4
LRRC14 LRRC26 LRRC45 LRRC59 LRRFIP1 LRWD1 LY75 LY75-CD302 LYSMD2 LYVE1 MAD1L1 MAD2L1 MAD2L2 MAML1 MAP3K8 MAP9 MAPK7 MAPRE1 MARCKSL1 MAST2 MASTL MAZ MB MBD3 MBNL1
MBNL2 MCFD2 MCM10 MCM2 MCM3 MCM4 MCM5 MCM6 MCM7 MCM8 MDC1 MED24 MEF2A MEF2C MELK MEN1 MEPCE MEX3A MEX3D MFAP3L MGAT4A MKI67 MKRN3 MMP15 MND1
MNX1 MPP1 MRO MRPL35 MRTFB MSH2 MSH5 MSH6 MSI1 MSRB3 MTA2 MTF2 MTHFD1 MTIF3 MTMR6 MUTYH MXD3 MXRA7 MYB MYBL1 MYBL2 MYCN MYO19 N4BP2L1 NAA40
NASP NCAPD2 NCAPD3 NCAPG NCAPG2 NCAPH NCAPH2 NCBP1 NCEH1 NCOA5 NCOA6 NCOA7 NDC80 NDFIP2 NDOR1 NEIL3 NEK2 NEURL1B NEUROD4 NFIB NFYC NHLH1 NIPAL2 NKIRAS2 NLE1
NME5 NOC2L NOC4L NONO NOP14 NOP56 NOTCH1 NPTN NRBF2 NRF1 NRM NSD2 NT5DC2 NT5M NUBP2 NUDT1 NUF2 NUP155 NUP188 NUP205 NUP210 NUP62 NUP85 NUP93 NUSAP1
NVL OAT OCIAD1 ODC1 ODF2 OIP5 ONECUT2 OR2B6 OSTF1 OXR1 P2RY12 P2RY13 PAFAH1B3 PAK4 PAQR4 PARP1 PASK PATZ1 PAXIP1 PAXX PBK PBX4 PCDHB13 PCDHB8 PCGF2
PCGF5 PCLAF PCMTD1 PCNA PCYOX1 PDAP1 PEBP1 PEX11B PFAS PHACTR4 PHF11 PHF13 PHF19 PHF2 PHTF2 PIAS4 PIF1 PIGW PIK3IP1 PIK3R2 PIMREG PIP4P2 PKMYT1 PKN3 PLCXD1
PLEKHB2 PLEKHG2 PLEKHH3 PLK1 PLK4 PLXNA3 POC1A PODXL2 POLA1 POLA2 POLD1 POLD2 POLD3 POLE POLE2 POLQ POLR2D POLR3D POP1 PPM1D PPM1G PPP1R14B PPP3CA PPP3CB PRC1
PREPL PRIM1 PRIM2 PRKACB PRKAR1A PRKCD PRKDC PRMT6 PRNP PRPF38A PRPF4 PRPF6 PRR11 PRR13 PRR14 PRR19 PRR3 PSIP1 PSMC3IP PTBP1 PTCD1 PTEN PTK7 PTOV1 PTPRS
PTTG1 PTTG2 PTTG3P PYCR1 PYGO2 PYROXD1 QSOX2 RAB11FIP1 RAB18 RAB1A RAB5B RABGAP1L RAC3 RACGAP1 RAD51 RAD51AP1 RAD54B RAD54L RAD9A RADIL RAF1 RALB RALY RANBP1 RASSF5
RAVER1 RB1 RBBP4 RBBP8 RBL1 RBM10 RBM12 RBM12B RBM14 RBM14-RBM4 RBM15 RBM15B RBM4 RBMX RCBTB1 RCC1 RCC2 RCE1 RCOR2 RDM1 RECQL4 REEP5 REPIN1 REXO4 RFC2
RFC3 RFC4 RFC5 RFWD3 RGL1 RGS18 RHOT2 RILPL2 RMI1 RNASE2 RNASE3 RNASEH2A RNF122 RNF26 RNF6 RNPS1 RPUSD1 RRM1 RRM2 RRM2B RRP1 RRP1B RRP9 RTEL1 RTKN2
RTN4 RUMY1 RUMY2 RUMY3 RUMY4 RUVBL1 SAAL1 SAC3D1 SACK1D SACM1L SAE1 SALL3 SAMD1 SAMD10 SAP130 SARM1 SASS6 SBK1 SCARF2 SCLT1 SCLY SCMH1 SCML2 SCOC SCRIB
SEC62 SEMA5B SEMA6C SENP1 SEPHS1 SERINC1 SERINC3 SERPINB1 SERPINB7 SERPINB9 SET SETD7 SETDB1 SETDB2 SETSIP SF1 SF3A2 SF3B3 SF3B4 SFMBT1 SFPQ SFT2D3 SGMS1 SGPP1 SGTB
SH2B2 SH3BP4 SHCBP1 SHOC2 SIGMAR1 SIRT6 SKA1 SKA3 SKP1 SKP2 SLBP SLC11A2 SLC19A1 SLC25A10 SLC25A12 SLC25A13 SLC25A30 SLC46A2 SLC9A9 SMARCA4 SMARCB1 SMARCC1 SMARCD1 SMC1A SMC2
SMC4 SMPD4 SNCA SNRNP200 SNRPA SNRPB SOX11 SOX12 SOX4 SP100 SPAG5 SPART SPC24 SPC25 SPIN4 SPINDOC SPINT2 SPIRE2 SPNS1 SPRYD3 SPSB4 SRM SRPK1 SRRT SSRP1
STIL STN1 STRN4 STX12 STX7 SUCLA2 SUV39H1 SUV39H2 SUZ12 SYCE2 SYNPO2 SYTL2 TACC1 TACC3 TAF4 TAF6 TBCD TBK1 TBL3 TCF19 TCF3 TDP1 TDP2 TEDC1 TEDC2
TELO2 TESK1 TEX10 TFAP4 THOC6 THOP1 TIGD3 TIGD5 TIMELESS TK1 TM2D2 TM6SF1 TMEM131L TMEM135 TMEM167B TMEM192 TMEM198 TMEM201 TMEM39B TMEM79 TMEM97 TMPO TNFSF12 TNFSF12-TNFSF13 TNRC18
TOE1 TOMM40 TOP2A TOP3A TOP3B TOPBP1 TP73 TPRG1L TPTEP2-CSNK1E TPX2 TRA2B TRAF2 TRAF4 TRAF7 TRAIP TRIM11 TRIM24 TRIM27 TRIM28 TRIM38 TRIM45 TRIP13 TRMT6 TROAP TRPM2
TTC39A TTK TUBB TUBG1 TUT1 TYMS U2AF1 U2AF2 UBAP2 UBAP2L UBE2B UBE2C UBE2I UBE2S UBE2T UBTF UCK1 UCK2 UFM1 UGP2 UHRF1 UNCX UNK UPP2 UQCRB
URB2 USH1G USO1 USP1 USP13 USP15 USP21 USP25 USP37 USP42 VAMP4 VARS1 VASH2 VPS16 VPS37B VRK1 VSIR WASHC4 WBP4 WDHD1 WDR11 WDR18 WDR4 WDR5 WDR62
WDR76 WRAP53 XAB2 XKR5 XPO5 XRCC1 XRCC2 XRCC3 XRCC5 YBX1 YPEL2 YPEL5 ZBTB12 ZBTB17 ZBTB35 ZBTB38 ZBTB5 ZBTB8A ZBTB8B ZBTB9 ZC3H18 ZC3H3 ZC3H4 ZCCHC3 ZFAT
ZFTA ZIK1 ZMYND19 ZNF205 ZNF212 ZNF213 ZNF250 ZNF267 ZNF282 ZNF286A ZNF286B ZNF3 ZNF341 ZNF346 ZNF362 ZNF367 ZNF408 ZNF428 ZNF473 ZNF48 ZNF486 ZNF506 ZNF598 ZNF628 ZNF668
ZNF672 ZNF679 ZNF687 ZNF696 ZNF722 ZNF735 ZNF764 ZNF768 ZNF775 ZSCAN22 ZSWIM4 ZWILCH ZWINT

Study: PMC7265345
